Organism: Rattus norvegicus
Source: Rat Genome Database disease ontology annotations
Evidence codes: ISO sequence orthology

Genes annotated directly (4):
- Gp9 (glycoprotein IX (platelet)): ISO PMID:23103637
- Itga2b (integrin subunit alpha 2b): ISO PMID:11493456
- Itgb3 (integrin subunit beta 3): ISO PMID:11493456; ISO PMID:8565280
- Vwf (von Willebrand factor): ISO PMID:14727254

Further genes annotated to more specific terms (50):
Dpyd, Adamts13<em1Soar>, Il2, Dock8, Fcgr2a, Cd46, Abcc2, Fas, F3, Thbd, Mir130a, Ap3b1, Plat, Fcgr3a, Tgfb1, Gstt1, Cd36, Il4, Proc, Tnfrsf13b, Cd86, Il1rn, Tfpi, Pf4, Ptpn22,
Gp1ba, Il10, Cfi, Cd40, Nfkb1, Pkd1, Adamts13, Fcgr2b, Mir409, RT1-Bb, Cd40lg, Lrba, Ap4m1, Gstm1, Mir3581, Il18, Ikzf1, Alb, Socs1, Dnmt3b, Il1a, RT1-Db1, Il1b, Dnmt3a, Pecam1

Disease: Thrombocytopenic Purpura
Any form of purpura in which the PLATELET COUNT is decreased. Many forms are thought to be caused by immunological mechanisms.
Identifier: DOID:9005876
Synonyms: Thrombocytopenic Purpuras; Thrombopenic Purpura; Thrombopenic Purpuras
Parent terms: is a immune system disease; is a purpura; is a Thrombotic Microangiopathies
Child terms with annotated genes: thrombotic thrombocytopenic purpura (13); autoimmune thrombocytopenic purpura (35); Drug-Induced Immune Thrombocytopenia (11)
